# zymosterol biosynthesis

Organism: Homo sapiens
Source: Biocyc, Enrichment Map gene sets

Genes (4):
HSD17B7, LBR, NSDHL, TM7SF2

Identifier: PWY-6074
